# regulation of protein localization to cell surface

Organism: Homo sapiens
Source: miEAA, miRPathDB GO Biological process mature

microRNAs (3):
- hsa-miR-34a-3p
- hsa-miR-184
- hsa-miR-22-3p
